Pathway Commons Protein-Protein Interactions
Organism: Homo sapiens
Source: Harmonizome
Protein-protein interactions from low-throughput or high-throughput studies aggregated by Pathway Commons from the following databases: Reactome, NCI Pathways, PhosphoSite, HumanCyc, HPRD, PANTHER, DIP, BioGRID, IntAct, BIND, Transfac, MiRTarBase, Drugbank, Recon X, Comparative Toxicogenomics Database, and KEGG

DENND2D: MYPN
  DENN/MADD domain containing 2D.  (NCBI Entrez Gene Database, 79961)
FAM214A: APC, LIG4, PRKD2, UBC
  family with sequence similarity 214, member A.  (NCBI Entrez Gene Database, 56204)
GIN1: CPSF6, HNF4A, UBC
  gypsy retrotransposon integrase 1.  (NCBI Entrez Gene Database, 54826)
VWDE: FBXO6
  von Willebrand factor D and EGF domains.  (NCBI Entrez Gene Database, 221806)
LINC00341: ATG4B, KBTBD7, LUC7L2, SQSTM1
  long intergenic non-protein coding RNA 341.  (NCBI Entrez Gene Database, 79686)
NANP: BAG3, NRF1
  N-acetylneuraminic acid phosphatase.  (NCBI Entrez Gene Database, 140838)
ARL11: TRIP13, UBC
  ADP-ribosylation factor-like 11. This gene encodes a tumor suppressor related to the ADP-ribosylation factor (ARF) family of proteins. The encoded protein may play a role in apoptosis in a caspase-dependent manner. Polymorphisms in this gene have been associated with some familial cancers. [provided by RefSeq, May 2010] (NCBI Entrez Gene Database, 115761)
ZNF518B: NRF1, SEC23IP, UBC
  zinc finger protein 518B.  (NCBI Entrez Gene Database, 85460)
KIAA0895: ELAVL1, NRF1
  KIAA0895.  (NCBI Entrez Gene Database, 23366)
PLEKHM3: UBC
  pleckstrin homology domain containing, family M, member 3.  (NCBI Entrez Gene Database, 389072)
ZNF354A: DYNLL1, HDAC4, TRIM28, UBC
  zinc finger protein 354A.  (NCBI Entrez Gene Database, 6940)
SMYD5: UBC
  SMYD family member 5.  (NCBI Entrez Gene Database, 10322)
DENND6A: UBC
  DENN/MADD domain containing 6A.  (NCBI Entrez Gene Database, 201627)
SLC22A17: LCN2, UBC
  solute carrier family 22, member 17.  (NCBI Entrez Gene Database, 51310)
TMEM128: CLN8, HNF4A, UBC
  transmembrane protein 128.  (NCBI Entrez Gene Database, 85013)
ZSCAN22: UBC
  zinc finger and SCAN domain containing 22.  (NCBI Entrez Gene Database, 342945)
ZDHHC16: ABL1, NRF1
  zinc finger, DHHC-type containing 16.  (NCBI Entrez Gene Database, 84287)
ZNF395: CHEK1, ELAVL1, HDAC1, SAP30, WASL, YWHAB
  zinc finger protein 395.  (NCBI Entrez Gene Database, 55893)
KRTAP26-1: HOXA1
  keratin associated protein 26-1.  (NCBI Entrez Gene Database, 388818)
SMDT1: HNF4A
  single-pass membrane protein with aspartate-rich tail 1.  (NCBI Entrez Gene Database, 91689)
LRP5L: CSNK2B, PLK1
  low density lipoprotein receptor-related protein 5-like.  (NCBI Entrez Gene Database, 91355)
TRMT44: UBC
  tRNA methyltransferase 44 homolog (S. cerevisiae). The protein encoded by this gene is a putative tRNA methyltransferase found in the cytoplasm. Defects in this gene may be a cause of partial epilepsy with pericentral spikes (PEPS), but that has not been proven definitively. [provided by RefSeq, May 2012] (NCBI Entrez Gene Database, 152992)
PPP1R42: UBC
  protein phosphatase 1, regulatory subunit 42.  (NCBI Entrez Gene Database, 286187)
G0S2: HNF1A, HNF4A, RPL30
  G0/G1 switch 2.  (NCBI Entrez Gene Database, 50486)
IGFL1: IGFLR1
  IGF-like family member 1. IGFL1 belongs to the insulin-like growth factor (IGF; see MIM 147440) family of signaling molecules that play critical roles in cellular energy metabolism and in growth and development, especially prenatal growth (Emtage et al., 2006 [PubMed 16890402]).[supplied by OMIM, Mar 2008] (NCBI Entrez Gene Database, 374918)
LRRN1: HNF4A, UBC
  leucine rich repeat neuronal 1.  (NCBI Entrez Gene Database, 57633)
GOLGA8M: UBC
  golgin A8 family, member M.  (NCBI Entrez Gene Database, 653720)
TRIT1: E2F1, NRF1, SMYD3
  tRNA isopentenyltransferase 1.  (NCBI Entrez Gene Database, 54802)
SNX20: KLHL12, MAGEA11, SELPLG
  sorting nexin 20. SNX20 interacts with the cytoplasmic domain of PSGL1 (SELPLG; MIM 600738) and cycles PSGL1 into endosomes.[supplied by OMIM, Feb 2010] (NCBI Entrez Gene Database, 124460)
NUDT11: HNF4A, TRAF6, UBC
  nudix (nucleoside diphosphate linked moiety X)-type motif 11. NUDT11 belongs to a subgroup of phosphohydrolases that preferentially attack diphosphoinositol polyphosphates (Hidaka et al., 2002 [PubMed 12105228]).[supplied by OMIM, Mar 2008] (NCBI Entrez Gene Database, 55190)
